NONMMUG022108
Mus musculus, miEAA, NPInter mature

microRNAs (5):
mmu-miR-103-3p mmu-miR-107-3p mmu-miR-3064-5p mmu-miR-323-3p mmu-miR-410-3p
